Organism: Rattus norvegicus
Source: miEAA, GO Annotations indirect mature

microRNAs (7):
- rno-miR-181a-5p
- rno-miR-30a-5p
- rno-miR-30b-5p
- rno-miR-30c-5p
- rno-miR-34a-3p
- rno-miR-34a-5p
- rno-miR-652-3p

microRNA set: cardiac septum morphogenesis (GO:0060411)
